Transcription factor: MAP2K1 (mitogen-activated protein kinase kinase 1)
Species: Homo sapiens
Database: TransmiR v3, ChIP-seq

Level 1: binding at a predicted promoter (1):
- hsa-mir-4485
